Anti-Longevity genes
Caenorhabditis briggsae, GenAge model organisms

Genes (1):
- Cbr-daf-2 (Protein CBR-DAF-2): manipulation: lifespan increase up to 40%
